Gene list: GOMF_PHOSPHOLIPASE_ACTIVITY
Species: Homo sapiens
Database: MSigDB 2026.2.Hs, GO molecular function
Description: phospholipase activity
Exact source: GO:0120569

Members (114):
ABHD12, ABHD12B, ABHD16A, ABHD16B, ABHD3, ABHD4, ABHD5, ABHD6, ABHD8, ASPG, BDKRB2, CCL5, CCR1, CCR5, CHRM1, CHRM3, CHRM5, DDHD1, DDHD2, EDNRA, ENPP2, ENPP7, F2RL2, GDE1, GDPD1,
GDPD2, GDPD3, GDPD4, GDPD5, GPLD1, LCAT, LGALS13, LIPC, LIPG, LIPH, LIPI, LPL, LYPLA1, LYPLA2, LYPLAL1, MGLL, NAPEPLD, NOTUM, OC90, PDIA3, PGAP6, PHOSPHO1, PITPNM3, PLA1A, PLA2G10,
PLA2G12A, PLA2G12B, PLA2G15, PLA2G1B, PLA2G2A, PLA2G2C, PLA2G2D, PLA2G2E, PLA2G2F, PLA2G3, PLA2G4A, PLA2G4B, PLA2G4C, PLA2G4D, PLA2G4E, PLA2G4F, PLA2G5, PLA2G6, PLA2G7, PLAAT1, PLAAT2, PLAAT3, PLAAT4, PLAAT5, PLB1,
PLBD2, PLCB1, PLCB2, PLCB3, PLCB4, PLCD1, PLCD3, PLCD4, PLCE1, PLCG1, PLCG2, PLCH1, PLCH2, PLCL1, PLCL2, PLCZ1, PLD1, PLD2, PLD6, PNLIP, PNLIPRP1, PNLIPRP2, PNLIPRP3, PNPLA2, PNPLA3,
PNPLA4, PNPLA6, PNPLA7, PNPLA8, PRDX6, PROCA1, SEC23IP, SGMS1, SGMS2, SMPD1, SMPD2, SMPD3, SMPD4, SMPDL3B
